Organism: Homo sapiens
Source: Enrichr library Orphanet Augmented 2021
Set type: genes associated with a disease
Resource: http://www.orphadata.org/

Genes (102):
- ACOX2 (acyl-CoA oxidase 2)
- ADAMTS13 (ADAM metallopeptidase with thrombospondin type 1 motif 13)
- ADCY6 (adenylate cyclase 6)
- ADGRA2 (adhesion G protein-coupled receptor A2)
- AQP1 (aquaporin 1 (Colton blood group))
- ARHGEF10L (Rho guanine nucleotide exchange factor 10 like)
- ARHGEF17 (Rho guanine nucleotide exchange factor 17)
- ARVCF (ARVCF delta catenin family member)
- ATOH8 (atonal bHLH transcription factor 8)
- BACE1 (beta-secretase 1)
- CALCOCO1 (calcium binding and coiled-coil domain 1)
- CD99L2 (CD99 molecule like 2)
- CDC42BPB (CDC42 binding protein kinase beta)
- COL18A1 (collagen type XVIII alpha 1 chain)
- COL6A1 (collagen type VI alpha 1 chain)
- COL6A2 (collagen type VI alpha 2 chain)
- COLQ (collagen like tail subunit of asymmetric acetylcholinesterase)
- CRAT (carnitine O-acetyltransferase)
- CRIP2 (cysteine rich protein 2)
- CTIF (cap binding complex dependent translation initiation factor)
- CUEDC1 (CUE domain containing 1)
- CUL7 (cullin 7)
- DAG1 (dystroglycan 1)
- DAGLA (diacylglycerol lipase alpha)
- DCHS1 (dachsous cadherin-related 1)
- DIP2C (DIP2 acetate--CoA ligase C (putative))
- DMPK (DM1 protein kinase)
- DOCK1 (dedicator of cytokinesis 1)
- EFEMP2 (EGF-like fibulin extracellular matrix protein 2)
- EPHX1 (epoxide hydrolase 1)
- FAM20C (FAM20C golgi associated secretory pathway kinase)
- FBLN2 (fibulin 2)
- FSTL1 (follistatin like 1)
- GAA (alpha glucosidase)
- GAS6 (growth arrest specific 6)
- GSN (gelsolin)
- HDAC11 (histone deacetylase 11)
- HSPG2 (heparan sulfate proteoglycan 2)
- HTRA1 (HtrA serine peptidase 1)
- IFT140 (intraflagellar transport 140)
- IL17RC (interleukin 17 receptor C)
- IQSEC2 (IQ motif and Sec7 domain ArfGEF 2)
- ITGA7 (integrin subunit alpha 7)
- KIF13A (kinesin family member 13A)
- KLHDC8B (kelch domain containing 8B)
- LAMB2 (laminin subunit beta 2)
- LMOD1 (leiomodin 1)
- LRP1 (LDL receptor related protein 1)
- LRP3 (LDL receptor related protein 3)
- LRRC75B (leucine rich repeat containing 75B)
- LTBP3 (latent transforming growth factor beta binding protein 3)
- LYNX1 (Ly6/neurotoxin 1)
- LZTS2 (leucine zipper tumor suppressor 2)
- MAPRE3 (microtubule associated protein RP/EB family member 3)
- MAST2 (microtubule associated serine/threonine kinase 2)
- MEGF8 (multiple EGF like domains 8)
- MRAS (muscle RAS oncogene homolog)
- MTSS2 (MTSS I-BAR domain containing 2)
- MXRA8 (matrix remodeling associated 8)
- NDST1 (N-deacetylase and N-sulfotransferase 1)
- NISCH (nischarin)
- NRBP2 (nuclear receptor binding protein 2)
- OBSL1 (obscurin like cytoskeletal adaptor 1)
- PACS2 (phosphofurin acidic cluster sorting protein 2)
- PINK1 (PTEN induced kinase 1)
- PKD1 (polycystin 1, transient receptor potential channel interacting)
- PLD3 (phospholipase D family member 3)
- PLXNA2 (plexin A2)
- PLXNB2 (plexin B2)
- RAB11FIP3 (RAB11 family interacting protein 3)
- RHOBTB1 (Rho related BTB domain containing 1)
- RUSC2 (RUN and SH3 domain containing 2)
- SCARF2 (scavenger receptor class F member 2)
- SELENON (selenoprotein N)
- SEMA6C (semaphorin 6C)
- SERPING1 (serpin family G member 1)
- SGSM2 (small G protein signaling modulator 2)
- SHC2 (SHC adaptor protein 2)
- SHISA4 (shisa family member 4)
- SLC22A17 (solute carrier family 22 member 17)
- SLC25A27 (solute carrier family 25 member 27)
- SLC4A3 (solute carrier family 4 member 3)
- SMARCD3 (SWI/SNF related BAF chromatin remodeling complex subunit D3)
- SNX21 (sorting nexin family member 21)
- SORBS3 (sorbin and SH3 domain containing 3)
- SPATA20 (spermatogenesis associated 20)
- TAGLN (transgelin)
- THBS3 (thrombospondin 3)
- TMEM94 (transmembrane protein 94)
- TNS1 (tensin 1)
- TNS2 (tensin 2)
- TOM1L2 (target of myb1 like 2 membrane trafficking protein)
- TPM2 (tropomyosin 2)
- TSC2 (TSC complex subunit 2)
- TSPAN9 (tetraspanin 9)
- WFS1 (wolframin ER transmembrane glycoprotein)
- WLS (Wnt ligand secretion mediator)
- ZBTB47 (zinc finger and BTB domain containing 47)
- ZCCHC24 (zinc finger CCHC-type containing 24)
- ZDHHC1 (zDHHC palmitoyltransferase 1)
- ZNF358 (zinc finger protein 358)
- ZSWIM8 (zinc finger SWIM-type containing 8)

Gene list: Synaptic congenital myasthenic syndromes ORPHA:98915
